Organism: Homo sapiens
Source: Enrichr library Rummagene signatures
Set type: gene sets mined from supplementary tables of open-access papers
Resource: https://rummagene.com/

Labelled down (364):
AAK1, AARS1, ABCF3, ACLY, ACTN1, ACTN4, ADRM1, AHNAK, ALDH18A1, ALDH1A1, ALDH7A1, ALYREF, ANK1, ANXA11, ANXA6, AP1G1, AP2A1, AP2B1, AP3D1, APEX1, APOL1, APOL2, APPL2, ARCN1, ARHGAP1,
ARHGAP35, ARHGDIA, ARHGEF17, ARL6IP5, ARMC9, ARPC1B, ARPC2, ATG3, ATIC, ATXN2L, BASP1, BZW1, CALD1, CAMK2D, CAP1, CAP2, CAPG, CAPN1, CAPN2, CAPNS1, CAPZB, CAST, CCDC50, CD248, CD63,
CD99, CDC37, CEP170, CHMP4B, CHMP4BP1, CHTOP, CKAP4, CKB, CLIC4, CLIP2, CLTA, CLTB, CNDP2, CNN2, CNN3, COG5, COL1A1, COL1A2, COL5A1, COLEC12, CORO1B, CORO1C, CPPED1, CRK, CROCC,
CRYZ, CS, CSK, CSRP1, CSRP2, CTNNA1, CTNNA2, CTNNB1, CTNND1, CTTN, DAB2, DAB2IP, DBN1, DCTN1, DCTN2, DDAH1, DDX42, DHX57, DNM1L, DNMBP, DPP3, DPY19L1, DRG2, DTD1, DYNC1I2,
EEF2, EEF2K, EFHD2, EIF2AK2, EIF2AK4, EIF4B, EIF4G2, EIF4H, EMILIN1, EML4, ENG, ENPP1, EPB41L2, EPS15, ESD, ESYT1, EXOC6B, FAM114A1, FAM120A, FARP1, FERMT2, FHL1, FHL2, FKBP15, FRMD6,
FSCN1, FSTL1, FUBP1, FUS, FYCO1, G6PD, GBP1, GBP2, GBP3, GDI2, GGCX, GLG1, GLS, GNPDA1, GNPDA2, GOLIM4, GOPC, GOT1, GSDMD, GSN, GSPT1, GSS, GULP1, GYG1, HACD2,
HARS1, HBS1L, HDAC4, HDAC7, HDLBP, HGS, HNRNPA0, HNRNPA2B1, HSP90AA1, HSP90AA4P, HSPA2, HSPA4, HSPB1, IDH2, IFI35, IGBP1, IGBP1C, IL6ST, IPO5, IQGAP3, JAK1, KANK2, KARS1, KHSRP, KLC1,
KPNB1, KRT18, KRT7, LANCL1, LAP3, LASP1, LDHB, LGALS3, LIMA1, LMOD1, LRRC47, LUZP1, MAP1A, MAP1B, MAP4, MAP4K4, MAP7D1, MAPK1, MAPRE1, MARCKS, MARCKSL1, MATR3, MAVS, MICAL1, MOV10,
MOXD1, MPDZ, MPRIP, MRC2, MSN, MTDH, MTHFD1, MYLK, NAGK, NCBP2AS2, NEK9, NEMF, NES, NEXN, NHLRC2, NIBAN1, NIBAN2, NPEPPS, NPR2, NQO1, NR3C1, NRDC, NSF, NT5C2, NUCB1,
NUCLEOLIN, OLA1, OPTN, OXSR1, PALLD, PAPSS2, PDCD4, PDCD6IP, PDE5A, PDGFRB, PDLIM1, PDLIM5, PDLIM7, PEAK1, PGLS, PGM3, PGP, PHLDB1, PHLDB2, PKN1, PLIN3, PLS3, PML, PPFIBP1, PPP1R12A,
PPP1R18, PPP1R9B, PPP2CA, PPP2R1A, PRKACA, PRPS1, PRSS23, PSMD4, PSME1, PTK7, PYGB, QKI, RAD23B, RAD50, RAI14, RANGAP1, RAP1GDS1, RASA1, RBBP4, RBM14, RBM14-RBM4, RBM27, RBMX, RDX, RECK,
RFTN1, RIPOR1, RNH1, RPL13, RPSA, RPSA2, RRBP1, SAFB, SBDS, SCFD1, SCUBE3, SEC24D, SEC31A, SEC62, SERBP1, SERPINB6, SF1, SF3A1, SF3B2, SH3GL1, SIPA1L1, SLC12A2, SLC25A5, SLFN5, SLIT2,
SMAD3, SNRPA, SNX1, SOS1, SP100, SRM, SRPRA, STAM2, STAT1, STAT2, STAU1, STK10, STOM, STRAP, STXBP5, SUGP2, SULF1, SUMO1, SUN2, SWAP70, SYNPO2, TALDO1, TAP2, TARS1, TASOR,
TBCB, TBCD, TFRC, TGFB1I1, TJP2, TMEM119, TNPO1, TNRC6A, TNS3, TPD52L2, TPM2, TPM4, TRIM25, TUBB3, TWF1, TXNL1, UAP1, UBA7, UBAP2L, UBLCP1, UBQLN2, UPF1, USP5, USP8, VASN,
VASP, VCL, VIM, WASF2, WDR1, XPNPEP1, XRCC1, YTHDF3, YWHAE, YWHAZ, ZC3H4, ZC3H7B, ZFR, ZYX

Gene list: PMC8377039-mmc2.xlsx-down 3D-Gene Names
Study: PMC8377039
